eukaryotic initiation factor 4G binding
Homo sapiens, Gene Ontology annotations

Binding to eukaryotic initiation factor 4G, a polypeptide factor involved in the initiation of ribosome-mediated translation.

Identifier: GO:0031370
Synonyms: eIF4G binding
Parent terms: is a translation initiation factor binding
Aspect: molecular function
Evidence codes: IDA direct assay

Genes annotated directly (1):
- EIF4E (eukaryotic translation initiation factor 4E): enables, IDA PMID:18337562; IDA PMID:23814182
